# prolactin receptor activity

Organism: Rattus norvegicus
Source: Gene Ontology annotations
Aspect: molecular function
Evidence codes: IBA biological aspect of ancestor; IEA electronic annotation; IMP mutant phenotype; ISO sequence orthology

Combining with prolactin and transmitting the signal from one side of the membrane to the other to initiate a change in cell activity.

Genes annotated directly (2):
- Il23r (interleukin 23 receptor): enables, IBA
- Prlr (prolactin receptor): enables, IMP PMID:11835322; IBA; IEA; ISO

Identifier: GO:0004925
Parent terms: is a cytokine receptor activity
